fibrosarcoma cell
Homo sapiens, Harmonizome dataset TISSUES Curated Tissue Protein Expression Evidence Scores

Fibrosarcoma is a malignant tumour derived from connective tissue fibroblast. (BRENDA Tissue and Enzyme Source Ontology, BTO_0000459)

Set type: tissue
Association: protein-tissue associations by integrating evidence from manual literature curation
Measurement: association by literature curation

Genes (18):
- CDC123 (cell division cycle 123)
- PSMD2 (proteasome 26S subunit ubiquitin receptor, non-ATPase 2)
- LAMC2 (laminin subunit gamma 2)
- FSD1 (fibronectin type III and SPRY domain containing 1)
- SSX1 (SSX family member 1)
- GDF15 (growth differentiation factor 15)
- VEGFB (vascular endothelial growth factor B)
- AJAP1 (adherens junctions associated protein 1)
- ARHGAP1 (Rho GTPase activating protein 1)
- MMP9 (matrix metallopeptidase 9)
- HESX1 (HESX homeobox 1)
- SSX3 (SSX family member 3)
- NEDD8 (NEDD8 ubiquitin like modifier)
- GPR162 (G protein-coupled receptor 162)
- STC1 (stanniocalcin 1)
- NRAS (NRAS proto-oncogene, GTPase)
- HSPG2 (heparan sulfate proteoglycan 2)
- UCK2 (uridine-cytidine kinase 2)
